# arcuate nucleus of the hypothalamus, right

Organism: Homo sapiens
Source: Harmonizome dataset Allen Brain Atlas Adult Human Brain Tissue Gene Expression Profiles
Set type: tissue
Association: gene-tissue associations by differential expression of gene across tissues
Measurement: gene expression by microarray

High expression (1644):
JMJD1C-AS1, GSTA5, GSTA1, GSTA2, GSTA3, IGHG2, S100A14, HSPB9, AGRP, PSD4, GALP, GMNN, TRDN, NME4, RAX, SCGB3A2, PAPLN, MMGT1, GZMB, MIA, FKRP, PSME2, H2AC21, TREX2, CSN1S1,
OR10H1, ANGPTL1, CXCL2, SELENOM, SLC2A4RG, ZNF239, FAM3D, SLC22A25, TYW3, ACTL10, LGALS7B, TM9SF4, ALOX12B, MLNR, SCG3, LAIR2, IL36R, NUSAP1, SRI, TMPRSS12, TBX19, PPP1R15A, AZU1, TULP2, LOC728819,
IFT22, SHISAL2A, NME3, DCN, GIP, F2RL3, PTGER1, SAMD9L, CREB3, APEX2, AVPR2, LIM2, CENPS, SCP2D1-AS1, SIX6, MAGEA12, PAX7, SPMIP8, PPP1R3C, BTG2, ZNF837, FBP1, TBX3, MC3R, NFIL3,
PLSCR3, IL22RA2, TPK1, LAMA2, MYL5, FDXACB1, FGFBP2, RTP4, ZNF613, ING2, ROMO1, ADAMTS7, LOC643085, SLC39A5, WBP1, VKORC1, NAGS, FAM120AOS, SLC9A6, HMGN2P46, FGFBP3, WIF1, FSD2, SGSH, RHOC,
INTS14, WNT8A, MMP28, MT1B, RPUSD1, AIRE, UTF1, OR4D6, CHST7, LOC100289361, BEX3, HERC5, TEAD3, DHRS2, CRYBB3, MT1X, LIN28A, BCL2L10, H4C16, UQCC5, DIO3, CYSLTR2, TIMP1, VILL, LINC01588,
TAF10, CAPG, LOC100129852, MT1G, LOC400590, PTGIR, HSPA6, USP29, CD3G, IGF2BP1, C9orf152, RHBDD3, BIN3-IT1, SOX15, UMPS, TCP10L, TEX44, SCIMP, TRABD, C2orf15, MFSD1, CTNNB1, HSBP1, RRP36, SRBD1,
EGFLAM, CELF6, SCRG1, PAIP1, ECE2, CASTOR1, MPIG6B, C17orf107, ELAC1, FBRSL1, RNF139, LOC729973, RARS1, SERHL2, MTARC1, SIAH1, KCNG2, SPINK7, CDK4, INHBA, PRICKLE3, H2AB2, IFI6, SPINDOC, TP53TG3,
PLIN2, HMGN2, VIM, TMED10, CYP2D7, SPDYC, ISLR, AGAP2-AS1, LOC340085, AIG1, PLCD1, CARD6, PDLIM4, LRRC26, PDE6H, TCEAL8, RPLP0, GABRE, ORMDL1, MDK, HTRA2, NCK1, CRLF1, SELENOF, IFIT1,
DCAF8L1, HTRA3, SCN4A, DERL3, AGER, ACTA1, RPL36, SP7, BARD1, FOXA3, BRD3OS, SCARA3, RXYLT1, TRIM6, LINC00921, EPB42, HAAO, MAGEA5P, RANBP17, SNX4, SIVA1, WDR83OS, ADAM29, C3orf38, SRSF2,
MST1, PRELP, SPMAP2, AMIGO3, CALCRL, TOMM6, PDE6G, FAM47C, SCARNA17, PTRH1, LRRC42, IGHG4, COL22A1, WFIKKN2, COPB2, RAB38, HTATSF1, MGP, CRELD2, TPST1, TSPAN32, LMAN2L, GSTP1, E2F2, PYGO2,
SCT, PCOLCE2, SOCS3, JPH2, KDELR1, ASIP, ARSL, MRPL57, CNIH4, POMC, MT1A, BSND, CYP2U1, KRTAP5-4, ACOX2, FAM174C, RARA, HAX1, SLC25A21, TCEA3, TYW5, NR5A2, MUL1, PLSCR1, FAM86B3P,
CYB5D2, MFRP, DEMA1, OR4P4, SPATS2L, GHDC, LBX2, VGLL3, POLM, LOC338667, TSEN34, PHPT1, PROCR, SLC25A2, POLR2L, PLIN4, SRPK3, RAB1B, HBZ, COX16, CBX8, LGALS7, TRAM1, TCN1, KAAG1,
PEX19, FRZB, DUSP8P1, LOC100131532, SHFL, RMI1, CHIA, DAD1, RFNG, CDC42EP4, ALKBH7, SIX3, AMDHD2, CASZ1, PEX11A, PTX3, C11orf71, FBXW8, LIPT2, PRAF2, TMEM184A, ZNF195, LOC100132062, SLC16A4, ENOX2,
MRPS26, ISL1, NLRP1, LCN12, EBPL, LMOD2, OCLM, MYL6, H2AC20, CSTB, GAS8-AS1, FUCA2, TRIM27, OR2A9P, MIR7-3HG, ADM2, SLC49A3, SLC22A6, DKK4, DEUP1, BAALC-AS2, COL1A1, TOR3A, FLT4, STX17-AS1,
TCEAL9, R3HDML, TSKU, PDGFC, EIF4EBP1, NLRC4, KCNK17, MMP11, RIPK2, DKKL1, CLCA1, ST7-AS1, MT1E, LOC100272217, VGLL2, RNF207, CUL4B, KRT38, SPON1, MCMDC2, RNF216P1, TLCD5, C20orf141, SIRAL1, ELOVL2,
TMEM114, SNRPD1, RUBCNL, CHUK, SAR1A, HNRNPK, CRYBG2, IRF9, SIGLEC7, PNPLA4, ALDH3B2, AXIN2, TFDP3, PPP2R3C, TCEAL5, C9orf50, FCGRT, STT3A, C1DP3, PGAP3, HLA-K, LINC00304, NSMCE3, GTPBP3, IGFBP7,
SST, METTL5, MYF6, CAV1, NPSA, KRT7, NCBP1, TNFRSF10C, EEF1AKMT1, IZUMO1R, GPR174, PYGL, GGT1, BHMT, ERF, ZSCAN1, H2AC13, SSR4, HOXB-AS3, DMGDH, ARHGAP27, RD3, BRI3, ANKRD13C-DT, ISG20,
SYPL2, ACTL9, MLLT1, ADNP, DCT, ARHGEF19, RNF25, KLHDC8B, MXRA8, ZDHHC4, HMGN1, CSTF3, ST8SIA2, VRTN, BTG3, SOX30, IFIT3, LRRC24, TLE6, FZD5, TFPI2, COPZ1, MAP3K5, RPLP0P2, LYZL6,
LRRC72, MAPK1IP1L, C19orf25, GADD45GIP1, FKBP6, NOX4, DYRK4, HNF1A, IL17REL, OR10W1, LINC00545, RBIS, CABP5, USP27X, RADX, CPNE3, MAGEA10, MT1L, ZNF10, RBP4, CDK7, RBM3, GHR, PABPC4L, MYDGF,
DHRS3, HMGN2P15, GJB3, PLRG1, SMIM30, UNC13D, NPC2, PELO, SCGB1D1, SSBP2, PEX39, INTS15, NAMPT, FAM169A, GDF2, VN1R2, DMWD, LORICRIN, EFL1, IL20RB, CLEC11A, ARSD, SLC25A14, PGRMC2, OGN,
GHRH, SNAI1, ZCCHC12, TTC22, PAQR7, MSMP, SLC1A3, NPM3, CCL16, CNPY2, CLDN3, HAT1, PRDM10-DT, MSX1, ANKRD20A7P, SPPL3, FAM86B1, ECRG4, JUND, DDAH1, TIGD1, GPBAR1, DPH5, ACADL, CELA2A,
MEF2D, TCEAL1, PDCD4-AS1, TWIST2, HOXC11, OR11H4, CSKMT, SPESP1, POLD3, GBP5, SPEF1, RHPN2P1, SHISA5, HAND1, PAPOLG, TUSC3, PDLIM5, NEBL-AS1, ZCCHC18, ITGBL1, POFUT2, OR1E2, MYOZ1, HSD3B7, PLAC4,
MFAP4, TMEM238, SLC4A4, SEM1, CSMD2, STARD7-AS1, HEBP1, CLDN23, TMPRSS15, APOBEC3F, MBNL3, MON1B, GHSR, UBD, ITIH2, RUNX2, TMEM263, MTMR11, NANOS1, POLR3GL, TTC24, RWDD4, KYNU, ROPN1B, TMEM185B,
PSMB1, ROR2, CCDC187, TREML1, USP18, SCO1, ACTRT3, POFUT1, SLC27A6, GALNT8, MEFV, NMRAL1, LOC389033, GMIP, RBP1, BEX1, FSTL3, BET1L, SOX3, MT1F, ATRAID, DDOST, LOC401913, TP53RK, DNAH14,
LMAN1, PACRG, RFXANK, CCT5, IFT70A, MT2A, OR2Z1, CIMAP2, TSPYL3, MAP7D3, KCNA5, PTPMT1, LRTOMT, HLA-F, MTHFS, TLX1NB, GPR143, LOC389199, B9D2, NFKBIA, PTP4A3, LINC00315, CYP2W1, PPDPF, MAGED4B,
TSPYL2, PRSS8, CHST13, C1QTNF7, GPR19, SNRPD3, MAGEH1, CNOT7, MST1P2, EMP3, CDH2, IREB2, MEIS3P1, HAR1A, IL13RA1, VEZT, MED4, BEST4, IFI35, TBX21, CEBPB, H2AB1, LRRC61, FUCA1, LINC02913,
SLC17A9, PRSS50, TRMT112, LUM, PRSS35, MIR99AHG, PRPF40A, HMHB1, RPS2P32, EPCAM, SPINT2, NUPR1, ANKRD54, LINC00623, SCGB3A1, ALDH9A1, ZNF252P, ALOX15B, DNAJC24, FGF10, LRRC8E, HOXB9, RRM2, KRTAP4-5, TEX26,
CFAP90, TCTN3, MORF4L2, ANKRD33, CMKLR2, ZNF735, MIPOL1, CCDC78, PABPC5, SYCE3, PCBD1, PINLYP, ABI3BP, RIIAD1, LNP1, DNAAF4, UNC119B, LOC100132306, MEA1, SNIP1, ZBTB42, KLHL26, SFTPD, INSL5, CXCR3,
GZMH, SLC43A1, CLNS1A, ADARB2-AS1, SERPINB1, CCDC70, TMEM107, SNRPF, MRM1, DLX4, RDH14, GPX3, AJUBA, PODN, DHDH, MSANTD1, PROS1, DHRSX, INKA1, MUC12, TMEM54, APOL5, MEAF6, RAB36, THBS1,
PRR34, CFAP157, LOC100132147, TRIP6, CD300LD-AS1, CCDC181, USP51, DARS1, ISYNA1, TMEM43, LINC02875, CTSC, COL3A1, HMGB2, TSTD3P, ANXA4, C9orf163, RAB11FIP1, TTLL3, LRP2BP, C11orf16, LPAR4, ZNF214, ERBB2, CRADD,
PIERCE1, FBLN1, CRISPLD1, CCDC8, DUOXA2, ECI2, PPBPP1, TMEM234, MORN2, CALHM3, NFKBIZ, HPGD, LDLRAD2, PLBD1, CIMIP2C, OSCP1, ODC1, FRMD1, CHST9, CARHSP1, FAM219A, DYNC2I2, TTLL9, TCTN1, HSDL2-AS1,
B9D1, CYP1B1, KBTBD13, IPMK, SERPINH1, MAFK, METTL1, SAMD15, ATXN1L, CYB5R5, TRAPPC4, MRPL40, FNDC3B, LOC730101, FBRS, SCFD1, SNHG11, SUN5, KIF9, TEAD1, PAMR1, GPC6, COMP, FITM1, NUTM2E,
ZNF775, RNGTT, HNMT, H2AC19, SLC16A11, TIGD4, ZFP36, FOS, GLT8D1, TTC8, GPATCH2, CCDC97, RFX1, C7, ART5, PSMB2, EIF6, SPACA9, ECEL1, TRIM63, LOC728739, HBBP1, TROAP, FGF3, SETD4,
MYCBP, SPATA4, FCRL2, DISP1, DBR1, PLP2, MRPL49, TMEM191B, RBM43, USP30-AS1, MAGEC2, AIFM2, PHF19, HNRNPC, ZFR2, RPS17, MTCP1, GYPC, CNGA1, DNAJB1, TMEM17, MUC4, DNAH7, PCDHB4, OAS3,
CXCR4, FOXN4, ADIG, OR2A1, ZGLP1, SKIL, MC5R, G6PC3, TAB2, SMYD3, ZNF703, CIMIP5, XRCC6P5, NTF4, DOK1, LINC00977, NXF5, TP53I13, AGBL3, ADAM21, TBC1D28, NEIL2, GADD45B, CEP20, SNTB1,
DOCK7, CEP162, PSENEN, OLIG3, GPR75, FOSB, IGSF5, S1PR1, DRC1, GPHA2, LINC00608, TMCO4, SNX2, MTA2, NENF, SAMD13, ADI1, NUTM2F, PDCD4, ISG15, N4BP1, EIF4A3, SIN3A, GPX1, CCDC157,
NXF3, HDAC7, SPMIP6, EXOSC4, LINC00937, TEX13B, ANG, AEBP1, SLC37A4, FAM86C1P, SDC2, ZMYND12, H2AC7, DNALI1, FTMT, CFAP161, IQCK, TMEM217, CXCL8, WDR35, CIMAP3, NPY, FBXO21, CLCN1, DGUOK,
MUC2, TMEM207, CFAP61, ATF3, TEX9, UBXN11, NPHP1, FANK1, DNAI4, SPAG6, NEK11, ST6GALNAC2, IFT56, CFAP126, EFHC1, MDH1B, SOX9, GUCY2F, SDHAF3, RFX2, CLU, ENO4, SLC2A10, SPA17, ZNF280C,
FOLR1, COL1A2, RGS22, SUMF1, CSRP2, CHST14, SBK1, C1R, ZNF805, GOSR2, GPR156, AMBP, TMEM67, TGFBR3, CD27, DUSP15, C2orf81, NEURL2, TMEM106C, MIP, HSD17B10, PLTP, IL23A, SOX21, GLOD4,
HS3ST3B1, CFAP276, PHF13, ABHD16B, CSRNP1, NUP62CL, CCL5, NR4A3, AMN, BMPR1B, C22orf23, PHGR1, RBM34, PGR, CCDC30, MDFI, CCDC81, SERPING1, DIO3OS, RSPH9, CCL22, ZFP36L1, MRPS6, KCND1, RCOR2,
PSTK, LINC02901, ZNF20, SPATA25, DCD, TCTN2, SMAD5-AS1, GPR25, CCDC191, EFEMP2, LRRC9, DDAH2, STX18, JCHAIN, EFHC2, FCRL5, OR13C8, TLX1, NICOL1, ZMYND10, MPHOSPH10, LOC440895, RAB27A, SMARCA1, DNAI7,
ZACN, CIB1, FAM76A, NXF2, DRC9, KIF27, ACSM3, CFAP251, ZFAND6, LOC400099, DKFZP434F142, NTMT2, DNAAF5, RSPH4A, DLK1, ZDHHC24, TCF7, DRC2, ERLEC1, RIBC1, TFDP1, GBP3, HCAR2, LRIF1, CCDC40,
CDC14A, C10orf105, OS9, TSPAN6, HSPB2, BCAM, SPATA18, SLC22A4, TICAM2, CIMIP6, TMEM231, PRR5, EXOC3-AS1, MISP, PCSK4, GOLM2, TRAPPC2L, NOTCH2, NR4A1, PAK2, POLI, G3BP1, LRRC34, BOLA1, VWCE,
ZNF341, NELFE, CCPG1, FAM167A-AS1, OR2A20P, GPR15, DYNLT1, FTL, CALCR, RSPH1, DRC10, CTBS, NGB, IGSF10, OPHN1, GTF2F2, MT1M, RAB18, CFAP206, FHL1, FKBP11, TBC1D10A, AKR7A2, TOR1AIP1, CMTM3,
TOB1, BOD1, PCSK1N, ARID4A, SPRY1, RARG, SRY, PFDN5, PPP1R42, LCA5L, SAXO4, GH2, MAGEB2, DRC3, CFAP73, DYNLRB2, ELAPOR1, ODAM, MORN5, FABP4, CCDC102A, RNF212, TEKT2, DCDC1, LINC00926,
COL5A1, DLEC1, LOC644083, IFT52, CFAP70, FBLN2, DRC12, IFT81, PLAAT4, LOXL3, KIF7, SLC36A2, DNAAF3, PTGER3, PIH1D2, ITIH1, GRP, EMG1, KRT32, LRCH2, TMC5, SPAG8, SERPINI2, OR2V2, SLC22A11,
FOXJ1, CCDC71L, CDR1, TRIM22, CFAP300, DNAH12, WDR38, NECTIN2, FBXO43, LCN9, FKBP9, BNIP2, WDR73, TXLNG, ANXA1, SMARCAD1, ZNF512, ASCL5, METRN, ZNF683, CCDC61, ATP7A, MESD, CYBA, TEX261,
SLC6A16, MIR205HG, LOC646999, LRRC3, IL21R, TREX1, MOS, CCDC80, SEC61B, CHID1, STAT1, ZNF658, OR6T1, CLXN, FATE1, OR5M9, RIN2, TMEM216, PLPP5, KRTCAP2, HPX-2, CBLC, PEX12, NLRP6, CFAP52,
GRTP1, IFT70B, LRP6, TMEM232, LOC648987, PRTG, CFAP298, SPINK9, AK8, MOV10, ANTXR2, C9orf78, MAP1LC3C, ENKUR, PRSS57, CETN2, AK7, CDK3, TMBIM4, DNAAF8, LYPD3, NEK8, CCDC185, CASP8, SLPI,
DCHS1, GATA4, B3GNT4, ARL9, ALOX15, SRA1, PHETA2, OR2M2, ZNF280B, NUDT7, HNRNPH2, APOA4, PLEKHG4B, ZNF614, RBKS, LRRC46, NPAS3, DCAKD, KRTAP2-3, FCGBP, MANEAL, IZUMO2, ASF1A, OXER1, AFG1L,
CHRNG, SPACA1, CDK2AP1, SLC1A5, FKBP5, UNC5D, SPHK1, FUBP1, PTPN21, MACC1, RPRD2, DPCD, SNORD81, NABP1, CC2D2A, BTF3, GLB1L, ARHGAP18, ZNF331, LRRC17, CASC2, MYL11, IGSF1, TTC29, WDR19,
ATXN3, DNAH5, SHANK2-AS3, LILRB5, C6orf132, LTBP4, PSPH, CFAP43, GOLM1, ZNF438, SULT1C4, TTC23L, VWA5A, OR2M3, ORM2, RPL23, ECD, HACD4, ETV3, DAP, STXBP4, DNAI2, GNPDA1, SLC30A1, ELMO3,
SARNP, CEPT1, SERPINA3, RDH10, APH1B, LINC01278, CYP21A2, PRR23B, LRRIQ1, CFAP53, VWA3A, DNAJC10, YAE1, ZNF572, SPATA6L, LINC00467, CLDN16, LEPR, TXNDC9, GADD45G, APOBEC3G, H1-0, OR8J1, FGF21, METTL4,
SGMS2, WDR49, RSPH10B, FBXL13, ASPN, FAM181A, HES1, OR6Q1, LENEP, SYTL4, P2RY1, IRAK1BP1, ANKHD1-EIF4EBP3, CELA3A, IFT74, LOC729887, IGFBP6, UBE2S, TPH1, TCEAL6, MX1, CASP4, IFITM4P, PRICKLE4, PYY2,
CIBAR2, ESD, LOC286359, NDOR1, PNPLA8, NSUN7, AKAP14, OR7C2, PROKR2, ADIRF, NYX, TMPRSS3, TGIF1, HEXB, PRTFDC1, C1S, E2F6, PPIL6, PRR15, FBN3, SPAG16, ACKR5, SPIN2B, AVPR1A, UBAP1L,
BHMT2, DEFB124, OR10C1, KLHL33, RGPD8, CCT6A, GPX4, LDAH, KRTAP2-4, C22orf42, CITED4, XXYLT1, FOXD2, CLDN19, GDI2, LINC00482, TADA1, OTP, TBX2, NEK4, PDLIM7, CYBRD1, C8orf88, DZIP3, HNF1A-AS1,
TRO, ZDHHC12, FST, TAS2R41, FMOD, ZNF812P, CCDC146, SPAM1, VSIG4, WDR81, ASCC3, STAB1, IVL, PIP5K1A, ZNF295-AS1, C1orf226, MARCHF10, GGN, HMGN5, B3GALNT1, CILP2, NHLH2, CHRNB2, AGBL5, OR2G6,
BICC1, CYP4F12, LOC100128164, CNGB1, RPP25L, AQP2, HSD17B8, C6orf118, CAPSL, ARVP6125, EIF1AD, CENPBD1P, LPIN2, CR2, FAM111A, IER2, ARHGEF26, OR6V1, TACR2, TXLNB, FBXO8, PLOD2, NFE2, EIF5A, ENKD1,
KRT85, OGFOD3, PRDM7, CLIC6, RPL35, SBF1P1, RNASEK, PRDX4, NSUN3, ZZZ3, SF3B5, WDR3, ALG1L1P, ZNF473CR, SSTR5, EVA1B, YAP1, TRGV5, THAP9, MRPS33, NXT1, FNDC11, LOC100129492, PFN4, ZNF580,
MOK, PLAC9, OSM, PCDHGA7, MIB2, SLC5A12, RSAD2, FAM174A, BPIFB3, KLHL35, GPR12, C1GALT1C1, COL6A2, ATAD2, NOS3, TRIB1, ACSM2A, UGGT2, TPSG1, IRAK1, ANP32CP, CNN3, GNG10, EMC7, GLRA2,
GJA9, CXCL17, CFAP36, GKN1, RAB42, CEP120, MAT1A, SDHAF2, LCE1F, NUPR2, CIRSR, PRDM12, SEPHS1P4, G0S2, VIPR2, LOC390760, ADAMTS7P3, SCGB1C1, OSCAR, CCDC74B, MLF1, EFCAB12, GAL3ST3, TTC19, TUBB2B,
ENTPD2, NPAS4, ARHGEF35, C12orf57, STT3B, NIFK, ABHD4, CFAP44, BCL2, STRAP, CRABP2, EFCAB6, RPA3, ZNF449, GOLPH3L, ABAT, ASMTL, MRPL13, POLR1A, OMP, TTC12, IL7R, SLC16A8, NGF, DIRAS3,
BCAS2, GABRQ, MAMSTR, GORAB, MRPS16, FHAD1, SBDSP1, ARFIP1, HYDIN, P4HA1, HMGB3P24, ZMAT1, IDNK, NOTCH2NLA, HORMAD1, CMC4, BHLHE23, ZNF19, UCN2, SNHG15, LOC100132249, SERPINF2, SPINT3, ATP1B4, EPHX2,
PCNX4, PHKA1, PSMB4, MARCHF1, TMEM258, TDRD9, ZPR1, FMO5, FAM186B, SNORD14E, FOXR1, HPS3, PRXL2C, CRYM, CCL18, HLA-DRB5, PLEKHF2, STK33, TENT5A, FTH1P14, IGFL3, ZBTB12, ARLN, NAIF1, DYRK3,
CRACR2B, NLGN4X, KIFC1, GSPT2, DPY19L2P3, OR2W3, POLR1F, SLC35F2, PERM1, LGALS3BP, COL8A1, CRNN, IL36A, MYLK3, TBX10, SYNPO2, SLC10A7, DAP3, UCP2, B4GALNT2, PROC, ZNF542P, PCOTH, CYP7A1, RNF180,
DPM2, CD300LB, RPGR, CTF1, GP1BA, MAGED1, OR1D2, THAP7, PCARE, LIN37, NFU1, GP9, CFAP210, LINC00339, FGFBP1, EMP1, RWDD2A, CHRDL2, RCBTB2
